telomere capping
Arabidopsis thaliana, Gene Ontology annotations

A process in which telomeres are protected from degradation and fusion, thereby ensuring chromosome stability by protecting the ends from both degradation and from being recognized as damaged DNA. May be mediated by specific single- or double-stranded telomeric DNA binding proteins.

Identifier: GO:0016233
Synonyms: telomere end protection
Parent terms: is a telomere maintenance
Aspect: biological process
Evidence codes: IBA biological aspect of ancestor; IMP mutant phenotype

Genes annotated directly (4):
- AtPOT1a (Nucleic acid-binding, OB-fold-like protein): involved in, IBA
- AtPOT1b (Nucleic acid-binding, OB-fold-like protein): involved in, IMP PMID:16107718; IBA
- RAD50 (DNA repair-recombination protein (RAD50)): acts upstream of or within, IMP PMID:16990794
- STN1 (Nucleic acid-binding, OB-fold-like protein): acts upstream of or within, IMP PMID:19064932
